inositol-1,2,4,5-tetrakisphosphate 5-phosphatase activity
Schizosaccharomyces pombe, Gene Ontology annotations

Catalysis of the reaction: 1D-myo-inositol 1,2,4,5-tetrakisphosphate + H2O = 1D-myo-inositol 1,2,4-trisphosphate + phosphate.

Identifier: GO:1990649
Parent terms: is a inositol tetrakisphosphate phosphatase activity
Aspect: molecular function
Evidence codes: IDA direct assay

Genes annotated directly (1):
- syj1 (inositol-1,4,5-trisphosphate 5-phosphatase 1): enables, IDA PMID:15316017
